Organism: Homo sapiens
Source: Enrichr library Rare Diseases AutoRIF ARCHS4 Predictions
Set type: genes associated with a disease
Resource: https://amp.pharm.mssm.edu/geneshot/

Genes (200):
SELENON, CTNND1, LAMB1, EPHB4, AMOTL1, CENPB, PKP1, IPO7, ERF, HDLBP, DLG5, TRIO, DSC3, DDR1, CAMSAP2, SNX33, SH3PXD2A, BCL9L, TMEM132A, DSG3, SKI, PPL, SH3BP4, NHSL3, GPR107,
ZNF664, RARG, SLC12A4, SBF1, COL4A5, SACK1G, UBFD1, TAOK2, IRF6, ACTN4, CELSR2, CSNK1E, NCOR2, COL17A1, NCKAP1, GTF3C1, PRRC2B, ZCCHC14, ANKRD52, CDH3, CDC42EP1, PLCG1, CDK16, ARHGEF17, SEMA3F,
NOTCH3, ADAM15, ATN1, RAB11FIP5, CDH1, ABL1, IGSF3, SPTAN1, MAP3K6, SEC61A1, AKT1, KIF1C, MTCL2, GJB5, KIAA1671, PLXNA1, VAV2, PERP, AFF4, LRP5, SUN1, TMEM63B, LAMC1, TEAD3, RHBDF1,
GJB3, RAD23B, DYNC1H1, CIC, NDST1, KIRREL1, CNOT12, IRS1, MPRIP, PTPRK, NIBAN2, ATP2A2, TRIM29, SMTN, PACSIN3, BCAR1, B4GALNT4, SERPINB5, SACK1H, PTGFRN, LAMB2, CDC42BPG, PLXNB1, NUMA1, DSP,
INTS1, BCAM, MINK1, TNPO2, INPPL1, MYO1B, SCAF1, MTSS2, SDC1, MYOF, ARHGAP35, FKBP10, GCN1, FAM168B, PTPRF, JAG2, CELSR1, PTK7, EPHA2, PIK3R2, NECTIN1, LAMA5, ATRN, TMEM184B, PLXNB2,
FAT1, TEAD1, SH3PXD2B, FERMT1, GTF2I, PTPN23, DAG1, AGRN, DOCK1, ZDHHC5, APP, ZC3H7B, PTPN21, KRT5, MEGF8, FLNB, PLEKHG5, LAD1, EIF4G1, CTNNA1, GBF1, TP63, SCRIB, SERPINH1, NACC1,
TACSTD2, PRRC2A, CDC42BPB, GIPC1, AP3D1, SLC4A2, ITPR3, LLGL1, IFFO2, PTMS, RAI1, NEO1, KIF13A, CEP170B, DVL3, LZTS2, SLC20A2, SERINC2, EPS8L2, MICALL1, COL16A1, GANAB, NOMO1, ADCY6, FGFRL1,
JUP, SLC39A7, DAB2IP, MYO1C, PKP3, AJUBA, TANC1, RRBP1, GNA11, UBA1, TJP1, SREBF2, HR, YAP1, CHPF, FBXL19, ADGRF4, KLF5, HUWE1, NFE2L1, KDM5C, GPC1, MAP4, OSMR, TNRC18

Gene list: Cleft tongue syndrome
